Organism: Homo sapiens
Source: DISEASES (Jensen lab), knowledge channel; confidence from 1 to 5

Genes annotated directly: confidence 4, UniProtKB-KW (33):
ANOS1, CHD7, CPE, DMXL2, DUSP6, FEZF1, FGF17, FGF8, FGFR1, FLRT3, FSHB, GNRH1, GNRHR, HS6ST1, IL17RD, KISS1, KISS1R, LHB, NDNF, NHLH2, NSMF, PNPLA6, PRDM13, PROK2, PROKR2,
RNF216, SEMA3A, SMCHD1, SPRY4, TAC3, TACR3, TCF12, WDR11

Term: ICD10:Q98
